Organism: Mus musculus
Source: miEAA, miRWalk Organs mature

microRNAs (1):
mmu-miR-449a-5p

microRNA set: Choroid
